ZNF264 (zinc finger protein 264) (part 3 of 3)
Homo sapiens, GTRD 20.06

Method: at least one ChIP-seq meta-cluster of the factor in the promoter, -1000 to +100 bp from the transcription start site

Bound genes, continued:
NANP, NAP1L1, NAPEPLD, NARS2-AS1, NASP, NAT1, NAT10, NAT9, NAV2, NAV3, NAXE, NBEA, NBPF1, NBR2, NCAM1, NCAPD3, NCK2, NCKAP1L, NCOA1, NCOA2, NCOA7, NCOR1, NCOR2, NCSTN, NDFIP1,
NDFIP2-AS1, NDRG2, NDST1, NDUFA11, NDUFA2, NDUFA7, NDUFA9, NDUFAF2P1, NDUFAF3, NDUFB10, NDUFB2, NDUFB3, NDUFB5, NDUFB7, NDUFB8P1, NDUFS3, NDUFS4, NDUFS5, NDUFS7, NDUFV2-AS1, NDUFV3, NEAT1, NEB, NECAB3, NECAP1,
NEDD1, NEFM, NEK10, NEK2, NEK2-DT, NEK3, NEK4, NEK8, NELFA, NELFB, NELL1, NEMF, NENFP3, NEO1, NEURL4, NEXN, NF1, NF1P6, NFASC, NFATC3, NFATC4, NFIX, NFKBIA, NFKBID, NFKBIL1,
NFRKB, NFU1, NFX1, NGRN, NHLRC2, NHLRC3, NHLRC4, NHS, NHSL1, NHSL2, NID2, NIM1K, NINJ1, NINL, NIPAL1, NIPSNAP2, NIT1, NKAIN2, NKAPD1, NKIRAS1, NKIRAS2, NLGN1, NLGN3, NLRP1, NMB,
NMD3, NME1, NME1-NME2, NME4, NME6, NME7, NMNAT1, NMRAL1, NMRK1, NMRK2, NMT1, NNAT, NOL12, NOL4, NOL8, NOP56, NORAD, NOS3, NOSIP, NOTCH1, NOX5, NOXA1, NPAS1, NPDC1, NPEPPS,
NPHP4, NPHS1, NPLOC4, NPM1P17, NPR1, NPR2, NPR3, NPSR1-AS1, NPTN, NPTX1, NPW, NPY1R, NPY6R, NQO2, NR2C1, NR2C2, NR2F1-AS1, NR2F2-AS1, NR3C1, NR3C2, NR4A1, NR4A1AS, NRBP1, NRDC, NRDE2,
NREP, NREP-AS1, NRF1, NRN1L, NRP1, NRSN2, NRXN3, NSD1, NSD3, NSG1, NSG2, NSUN2, NSUN6, NSUN7, NT5C, NT5C1B, NT5C3A, NT5E, NTHL1, NTMT1, NTRK1, NTSR1, NUAK1, NUB1, NUDCD3,
NUDT12, NUDT16-DT, NUDT21, NUDT5, NUDT6, NUDT9, NUF2, NUP107, NUP133, NUP155, NUP160, NUP188, NUP205, NUP210P1, NUP214, NUP37, NUP42, NUP43, NUP50, NUP54, NUP58, NUP88, NUTM1, NXF3, NXN,
NYAP2, OARD1, OASL2P, OAT, ODAD4, OGFR, OGT, OLA1, OLFML3, OMA1, OPA1, OPCML-IT1, OPHN1, OR10H4, OR10V3P, OR11L1, OR13A1, OR14L1, OR1E1, OR1F2P, OR1G1, OR2B3, OR4C5, OR4F13P, OR4K16P,
OR51C1, OR51H1, OR52L1, OR56A5, OR5BA1P, OR5D14, OR5H3P, OR5K1, OR6C72P, OR7A10, OR7E122P, OR7E23P, OR8B8, OR9A3P, ORC2, ORC5, ORMDL1, OSBP, OSBP2, OSBPL10, OSBPL5, OSBPL8, OSER1, OSER1-DT, OSGEP,
OSMR, OSTCP1, OSTCP2, OSTF1, OSTM1, OTOA, OTOAP1, OTOG, OTUB2, OTUD6A, OVCA2, OXNAD1, P2RX6, P2RY2, P3H3, P3H4, P4HA1, P4HA3, P4HB, PA2G4, PABPC4L, PABPN1, PACC1, PACS2, PACSIN2,
PADI1, PAEP, PAFAH1B1, PAFAH1B2P2, PAFAH1B3, PAIP1, PALB2, PALLD, PALS1, PAN2, PAN3, PAPOLA, PAPOLG, PAQR5, PAQR5-DT, PARAIL, PARG, PARGP1, PARP16, PARP2, PARP3, PARP6, PARP8, PARVA, PARVB,
PATL1, PATL1-DT, PATZ1, PAX9, PAXBP1, PAXBP1-AS1, PBX1, PCBP2, PCBP2-OT1, PCBP3, PCCA, PCDH9-AS2, PCDHA12, PCDHAC1, PCDHB10, PCDHB18P, PCDHGC5, PCGF2, PCGF3, PCGF6, PCK1, PCLAF, PCM1, PCMT1, PCMTD2,
PCNT, PCNX2, PCNX3, PCNX4, PCSK4, PCSK6, PCSK7, PCYT1A, PCYT2, PDCD4, PDCD5, PDCL2P1, PDE1B, PDE2A, PDE4B, PDE4D, PDE6A, PDE6D, PDE7B-AS1, PDE8B, PDGFC, PDIA5, PDK4, PDLIM3, PDS5A,
PDXK, PDZD2, PDZD7, PDZRN3, PEAK1, PEBP4-AS1, PEF1, PELP1-DT, PEMT, PENK, PENK-AS1, PEPD, PER2, PES1, PEX12, PEX26, PEX39, PEX5, PEX6, PFAS, PFDN1, PFDN2, PFKM, PFN2, PGAP1,
PGAP2, PGAP3, PGBD1, PGBD3P1, PGBD4, PGBDF, PGK1, PGM5, PGR, PGRMC2, PHACTR3, PHAX, PHB1, PHB2, PHC1, PHC2, PHC3, PHF12, PHF23, PHF5A, PHIP, PHKA2, PHTF1, PHYH, PHYKPL,
PI4KA, PI4KB, PICK1, PIDD1, PIERCE1, PIGA, PIGC, PIGL, PIGM, PIGP, PIGQ, PIH1D1, PIH1D2, PIK3CB, PIK3CD, PIK3R2, PIK3R3, PIK3R6, PILRA, PIMREG, PIP5K1C, PIR, PISD, PITPNA, PITPNC1,
PITX1, PITX3, PIWIL3, PKHD1, PKIB, PKM, PKN1, PKN3, PKNOX1, PKP3, PKP4, PLA2G3, PLA2G4E-AS1, PLAC1, PLAUR, PLCB4, PLCG1, PLCXD1, PLCXD2, PLCXD3, PLD1, PLD2, PLD3, PLEKHA6, PLEKHA8,
PLEKHA8P1, PLEKHF1, PLEKHG1, PLEKHG2, PLEKHG5, PLEKHG6, PLEKHH2, PLEKHM2, PLGRKT, PLK1, PLOD3, PLPBP, PLS3, PLSCR1, PLTP, PLXNB2, PLXNB3, PMAIP1, PMCH, PMPCA, PMS1, PMS2P4, PNISR, PNKD, PNKP,
PNLDC1, PNLIPRP1, PNLIPRP2, PNPLA3, PNPLA6, PNPLA7, PNPT1, PNRC2, POC5, PODNL1, POFUT2, POGZ, POLB, POLD4, POLG, POLG-DT, POLI, POLR1A, POLR1C, POLR2B, POLR2E, POLR2H, POLR2I, POLR3A, POLR3D,
POLR3E, POLR3G, POLR3GL, POM121L2, POMC, POMP, POMT2, PON3, POP4, POP7, POT1, POU2F1, POU2F2, POU6F1, POU6F2, PP2D1, PPARGC1A, PPARGC1B, PPCDC, PPCS, PPEF1, PPFIA1, PPFIA2, PPFIA2-AS1, PPFIA3,
PPFIBP1, PPIAP41, PPIAP46, PPIAP58, PPIAP67, PPIE, PPIH, PPIL6, PPIP5K2, PPL, PPM1B, PPM1J, PPM1K, PPOX, PPP1R10, PPP1R11, PPP1R11P2, PPP1R12A, PPP1R26-AS1, PPP1R27, PPP1R35, PPP1R3B, PPP1R8, PPP1R9A, PPP2R2A,
PPP2R2B, PPP2R3C, PPP2R5B, PPP4R3A, PPP4R3B, PPP5D1P, PPP6R2, PPP6R3, PPT1, PPT2, PPT2-EGFL8, PPWD1, PRANCR, PRB2, PRB3, PRC1, PRDM15, PRDM16, PRDM16-DT, PRDM5, PRDX2, PREB, PRELID2, PREP, PREX1,
PRICKLE1, PRICKLE2-AS3, PRKAB1, PRKAB1-AS1, PRKAG1, PRKAG2, PRKAR2A, PRKCH, PRKCQ-AS1, PRKCZ, PRKRIP1, PRMT2, PRMT7, PRND, PROCR, PROP1, PRORP, PROSER1, PROSER2, PROSER3, PROX1-AS1, PROZ, PRPF18, PRPF3, PRPF38B,
PRPF40A, PRPF40B, PRPF6, PRPF8, PRPH, PRPSAP2, PRR14, PRR29-AS1, PRR3, PRR4, PRRG2, PRRG3, PRRT1, PRRT2, PRRX1, PRSS16, PRSS23, PRSS35, PRSS37, PSAT1, PSD3, PSEN1, PSENEN, PSG2, PSG4,
PSMA1, PSMA2, PSMA3, PSMB1, PSMB7, PSMB9, PSMC1, PSMC1P12, PSMC1P7, PSMC3IP, PSMC4, PSMC5, PSMD1, PSMD6-AS2, PSMD9, PSME2P6, PSME3, PSMG1, PSMG3-AS1, PTBP1, PTBP2, PTCD2, PTCD3, PTCH1, PTCHD3,
PTCRA, PTEN, PTGER2, PTGER4, PTGR3, PTK2, PTK2B, PTP4A1, PTPN1, PTPN12, PTPN13, PTPN2, PTPN3, PTPN4, PTPRC, PTPRF, PTPRG, PTPRK, PTPRR, PTPRZ1, PTTG1, PTTG1IP, PUDP, PUM1, PUM2,
PUM3, PURA, PURG, PUS1, PWWP3A, PXDC1, PXYLP1, PYCR2, PYM1, PYROXD1, QKI, QRSL1, QSER1, QTGAL, QTRT1, R3HDM1, R3HDM2, R3HDML, R3HDML-AS1, RAB11FIP1, RAB11FIP3, RAB13, RAB22A, RAB25, RAB26,
RAB27B, RAB30, RAB34, RAB36, RAB39B, RAB3GAP2, RAB3IL1, RAB44, RAB4A, RAB4A-AS1, RAB4B, RAB5C, RAB6B, RAB9A, RABEP1, RABEP2, RABGEF1, RABIF, RAC2, RAC3, RACK1, RACK1P3, RAD1, RAD17, RAD21P1,
RAD50, RAD51AP1, RAD51B, RAD52, RAF1, RALGAPB, RANBP17, RANBP3, RANBP3L, RANGRF, RAPGEF2, RAPGEF4, RAPGEF4-AS1, RAPGEF6, RARA, RARG, RARRES1, RARS2, RASAL2, RASAL2-AS1, RASGRP3, RASGRP4, RASIP1, RASSF10, RASSF4,
RBBP5, RBBP6, RBBP9, RBFOX2, RBKS, RBL1, RBM12, RBM17, RBM19, RBM25, RBM39, RBM4, RBM4B, RBM8A, RBMS1, RBMS3, RBMX, RBMXL1, RBPJ, RBPMS, RCAN1, RCC1, RCC1L, RCC2, RCHY1,
RCOR1, RCOR3, RDH10, RDH16, RDH5, RDX, RECQL5, REEP2, REEP3, REEP5, REEP6, RELCH, RELN, REPS1, RER1, RERG, RESF1, RET, RETREG1-AS1, RETREG2, RETREG3, RETSAT, REX1BD, REXO4, RFC3,
RFC4, RFKP6, RFPL3S, RFTN1, RFTN2, RFX2, RFX3, RFX5, RFX5-AS1, RGL2, RGMA, RGMB, RGMB-AS1, RGS12, RGS14, RGS20, RGS22, RGS4, RGS5, RGS9, RHBDD2, RHBDD3, RHBDF1, RHCG, RHEX,
RHOB, RHOBTB1, RHOBTB2, RHOBTB3, RHOF, RHOT1, RHOXF1-AS1, RHPN2, RIBC1, RIC8A, RIC8B, RICTOR, RILPL1, RILPL2, RIMS1, RIMS3, RIN3, RINT1, RIPOR1, RIPOR3, RIT1, RLIG1, RMDN1, RMDN3, RMND1,
RMND5B, RMP24P1, RMST, RN7SKP117, RN7SKP126, RN7SKP169, RN7SKP182, RN7SKP194, RN7SKP279, RN7SKP3, RN7SKP35, RN7SKP7, RN7SKP94, RN7SL120P, RN7SL173P, RN7SL193P, RN7SL2, RN7SL229P, RN7SL259P, RN7SL273P, RN7SL301P, RN7SL302P, RN7SL414P, RN7SL426P, RN7SL43P,
RN7SL444P, RN7SL460P, RN7SL477P, RN7SL498P, RN7SL502P, RN7SL525P, RN7SL526P, RN7SL585P, RN7SL608P, RN7SL615P, RN7SL684P, RN7SL734P, RN7SL789P, RN7SL802P, RN7SL824P, RNA5SP104, RNA5SP129, RNA5SP159, RNA5SP18, RNA5SP185, RNA5SP202, RNA5SP203, RNA5SP275, RNA5SP282, RNA5SP30,
RNA5SP301, RNA5SP332, RNA5SP341, RNA5SP362, RNA5SP369, RNA5SP448, RNA5SP458, RNA5SP490, RNASE11, RNASEH2B, RNASEK, RNASEK-C17orf49, RNASET2, RND1, RNF10, RNF121, RNF14, RNF145, RNF146, RNF151, RNF19B, RNF2, RNF207, RNF213-AS1, RNF216P1,
RNF217, RNF220, RNF225, RNF32-DT, RNF34, RNF38, RNF4, RNF40, RNF41, RNF43, RNF5, RNF6, RNGTT, RNPEP, RNPEPL1, RNPS1, RNU1-139P, RNU1-14P, RNU1-33P, RNU1-52P, RNU1-88P, RNU2-17P, RNU2-19P, RNU2-30P, RNU2-44P,
RNU2-56P, RNU4-25P, RNU4-29P, RNU4-60P, RNU4-67P, RNU4-71P, RNU4-72P, RNU5A-1, RNU5B-1, RNU5E-1, RNU5E-3P, RNU5E-6P, RNU6-1001P, RNU6-1018P, RNU6-1028P, RNU6-1038P, RNU6-1078P, RNU6-1136P, RNU6-1138P, RNU6-1169P, RNU6-1212P, RNU6-1228P, RNU6-122P, RNU6-1277P, RNU6-1297P,
RNU6-130P, RNU6-138P, RNU6-139P, RNU6-148P, RNU6-169P, RNU6-194P, RNU6-251P, RNU6-288P, RNU6-300P, RNU6-309P, RNU6-323P, RNU6-327P, RNU6-363P, RNU6-36P, RNU6-448P, RNU6-462P, RNU6-477P, RNU6-485P, RNU6-493P, RNU6-524P, RNU6-526P, RNU6-541P, RNU6-571P, RNU6-621P, RNU6-62P,
RNU6-64P, RNU6-662P, RNU6-680P, RNU6-7, RNU6-753P, RNU6-762P, RNU6-803P, RNU6-812P, RNU6-813P, RNU6-821P, RNU6-871P, RNU6-900P, RNU6-930P, RNU6-995P, RNU6ATAC33P, RNU6ATAC39P, RNU7-183P, RNU7-18P, RNU7-21P, RNU7-24P, RNU7-70P, RNVU1-2, RNVU1-23, RNVU1-2A, RNY1,
RNY1P10, RNY1P16, RNY3P2, RNY4, RNY4P25, RNY4P27, RO60, ROPN1L, ROR1, RORC, RP9, RPAIN, RPAP1, RPAP3, RPE, RPH3AL, RPL10AP11, RPL10AP6, RPL10P1, RPL15, RPL15P16, RPL17, RPL17-C18orf32, RPL17P28, RPL17P33,
RPL17P4, RPL17P47, RPL18, RPL19P15, RPL21P103, RPL21P135, RPL21P21, RPL21P52, RPL21P60, RPL21P98, RPL21P99, RPL22L1, RPL22P20, RPL23AP28, RPL23AP5, RPL23AP82, RPL23P11, RPL24, RPL26L1, RPL26L1-AS1, RPL26P8, RPL27, RPL27AP2, RPL27P12, RPL29P1,
RPL3, RPL30P3, RPL31P19, RPL31P36, RPL32P19, RPL32P24, RPL32P27, RPL32P37, RPL32P7, RPL34, RPL34-DT, RPL35A, RPL35AP4, RPL36, RPL36A, RPL36AP14, RPL36AP27, RPL37, RPL39, RPL4, RPL5, RPL5P10, RPL6P25, RPL7AP9, RPL7L1,
RPL7L1P16, RPL7L1P9, RPL7P10, RPL7P19, RPL7P23, RPL9P24, RPLP2, RPP14, RPP38-DT, RPP40, RPPH1, RPRD1B, RPRML, RPS12P29, RPS13, RPS14, RPS15A, RPS15AP1, RPS16, RPS17, RPS18, RPS18P7, RPS19, RPS2, RPS20,
RPS20P29, RPS24P4, RPS26P21, RPS26P31, RPS26P49, RPS26P59, RPS27A, RPS27AP18, RPS27AP3, RPS28, RPS2P14, RPS2P24, RPS2P42, RPS3, RPS3A, RPS3AP42, RPS3AP55, RPS4X, RPS4XP22, RPS6KA1, RPS6KA5, RPS6KA6, RPS6KB2, RPS6KC1, RPS6P19,
RPS6P22, RPS7P9, RPS8, RPS8P6, RPS9P3, RPSAP12, RPSAP52, RPSAP61, RPUSD2, RPUSD3, RRAGB, RRAS2, RREB1, RRM2, RRP1, RRP15, RRP1B, RRP9, RS1, RSBN1, RSBN1L, RSKR, RSL24D1, RSPO2, RSRC1,
RSRP1, RTEL1, RTKN, RTKN2, RTL9, RTN1, RTN4IP1, RTN4R, RTN4RL1, RTRAF, RUBCN, RUFY2, RUNDC3B, RUNX1T1, RUNX3, RWDD4, RYR1, RYR2, S100A10, S100A2, S1PR1, S1PR5, SAC3D1, SACK1D, SAFB,
SAFB2, SAMD10, SAMD11, SAMD12, SAMSN1-AS1, SAMTOR, SAPCD2, SAR1B, SARM1, SARS2, SART1, SASH1, SATB2, SBF1, SBF2, SBNO1-AS1, SBNO2, SCAANT1, SCAF11, SCAF8, SCAMP3, SCAPER, SCARB1, SCARNA16, SCARNA17,
SCEL, SCG2, SCGB2B2, SCIRT, SCN1A, SCN1B, SCN7A, SCN8A, SCNN1B, SCO1, SCO2, SCPEP1, SCPPPQ1, SCRN2, SCRN3, SCUBE2, SCYL2, SCYL3, SDCBP, SDCCAG8, SDE2, SDF2, SDHAF3, SDHAP3, SDHC,
SEC14L1, SEC22B, SEC23A, SEC23A-AS1, SEC23IP, SEC24B-AS1, SEC24D, SEC31A, SEC61A1, SEC62, SECISBP2, SELENOK, SEM1, SEMA3A, SEMA4B, SEMA6A, SEMA6C, SENP1, SENP5, SENP6, SENP7, SENP8, SEPTIN6, SEPTIN7P13, SEPTIN8,
SEPTIN9, SERBP1, SERF2, SERGEF, SERHL2, SERINC5, SERP1, SERPINA2, SERPINA5, SESN1, SET, SETD1A, SETD5, SETDB2, SETMAR, SETX, SEZ6, SF1, SF3A3, SF3B1, SFI1, SFSWAP, SFT2D2, SFTPC, SFXN2,
SFXN5, SGCA, SGCZ, SGK1, SGK2, SGMS1, SGO2, SGSH, SGSM1, SGSM2, SGTA, SGTB, SH2B1, SH2D3C, SH2D5, SH3BGRL, SH3BP1, SH3KBP1, SH3PXD2A, SH3RF2, SH3YL1, SHANK2, SHC1, SHCBP1, SHE,
SHLD3, SHMT1, SIAE, SIDT1, SIK3, SIL1, SIN3A, SINHCAFP3, SIPA1L3, SIRAL2, SIRPD, SIRT4, SIRT5, SIRT6, SIX1, SIX4, SKA2, SKA3, SKI, SKOR1-AS1, SLBP, SLC11A2, SLC12A2, SLC12A2-DT, SLC12A5,
SLC12A6, SLC12A7, SLC12A9, SLC13A1, SLC13A3, SLC16A1, SLC16A3, SLC17A2, SLC18A2-AS1, SLC18B1, SLC19A2, SLC1A2, SLC1A2-AS1, SLC1A4, SLC20A2, SLC22A15, SLC22A4, SLC23A1, SLC24A1, SLC24A4, SLC25A1, SLC25A10, SLC25A16, SLC25A19, SLC25A21,
SLC25A23, SLC25A3, SLC25A35, SLC25A40, SLC25A42, SLC25A5, SLC25A5-AS1, SLC25A53, SLC26A6, SLC2A1, SLC2A10, SLC2A11, SLC2A4RG, SLC30A5, SLC30A7, SLC33A1, SLC33A2, SLC35A1, SLC35B1, SLC35B3, SLC35B4, SLC35E1, SLC35E2B, SLC35F3, SLC35G1,
SLC37A1, SLC38A1, SLC38A11, SLC38A12, SLC38A4, SLC38A4-AS1, SLC38A8, SLC38A9, SLC39A10, SLC39A6, SLC40A1, SLC41A2, SLC43A1, SLC44A1, SLC44A2, SLC44A3, SLC44A3-AS1, SLC44A4, SLC45A4, SLC46A1, SLC48A1, SLC49A4, SLC50A1, SLC5A11, SLC60A2,
SLC60A2-DT, SLC66A1, SLC6A12, SLC6A14, SLC6A16, SLC6A17, SLC75A1, SLC7A10, SLC7A8, SLC7A9, SLC8A1, SLC8A3, SLC9A6, SLCO1B3, SLCO2A1, SLCO3A1, SLCO4C1, SLFN12, SLFN5, SLK, SLX4IP, SLX9, SMAD1, SMAD3, SMAD4,
SMAD5, SMAD6, SMAD7, SMAD9, SMARCA2, SMARCC1, SMARCD3, SMARCE1, SMC1A, SMC3, SMC5, SMCO2, SMCO4, SMCR8, SMG1, SMG1P3, SMG5, SMG6, SMG7, SMG7-AS1, SMIM10L1, SMIM19, SMIM2-AS1, SMIM29-AS1, SMIM43,
SMPD2, SMPD4BP, SMTN, SMURF1, SMYD3, SNAI1, SNAP29, SNAP47, SND1, SNHG20, SNHG33, SNORA21B, SNORA48, SNORC, SNORD114-16, SNORD114-26, SNORD115-48, SNORD124, SNORD13, SNORD15A, SNORD19, SNORD46, SNORD54, SNORD55, SNORD56B,
SNORD58A, SNORD58B, SNORD61, SNORD83B, SNPH, SNRNP35, SNRNP70, SNRPA, SNRPB2P1, SNRPD1, SNRPD3, SNRPF, SNRPF-DT, SNX11, SNX13, SNX14, SNX17, SNX2, SNX21, SNX24, SNX29P2, SNX3, SNX31, SNX33, SOCS3-DT,
SOCS4, SOD1, SOD2, SON, SORBS2-AS1, SOX12, SOX13, SOX18, SOX2-OT, SOX5, SOX6, SP140L, SPACA1, SPAG17, SPAG4, SPAG7, SPAG9, SPAM1, SPATA13, SPATA13-AS1, SPATA24, SPATA8-AS1, SPATS2, SPATS2L, SPCS2,
SPDL1, SPECC1P2, SPEF2, SPG11, SPHK2, SPICP4, SPIDR, SPIN2B, SPINK5, SPIRE1, SPMIP6, SPOCD1, SPOCK1, SPOP, SPPL2B, SPPL2C, SPPL3, SPRED2, SPRED3, SPRING1, SPRTN, SPRY1, SPSB1, SPSB4, SPTB,
SPTBN4, SPTSSB, SQSTM1, SRBD1, SRC, SRCAP, SRCIN1, SRD5A3-AS1, SREBF1, SREBF2, SREK1, SRFBP1, SRGAP1, SRGAP3, SRGAP3-AS2, SRM, SRP54, SRP72P1, SRPK2, SRPRB, SRRM1, SRRM2, SRSF10, SRSF11, SRSF8,
SS18L1, SS18L2, SSB, SSBP1, SSBP2, SSH1, SSH3, SSPN, SSR1, SSU72-AS1, SSUH2, ST13, ST3GAL2, ST6GALNAC2, ST6GALNAC3, ST7-AS1, ST7-AS2, ST7-OT4, ST8SIA5-DT, STAG3, STAG3L4, STAM, STAM2, STAMBPL1, STAP2,
STARD10, STARD3, STARD6, STAT1, STAT2, STAT6, STEAP1, STEAP2, STEAP2-AS1, STIL, STIM1, STIM2, STIM2-AS1, STK10, STK11, STK11IP, STK32C, STK33, STOML2, STON2, STOX2, STRA6, STRADA, STRADB, STRBP,
STRIP2, STRN4, STT3B, STUB1, STUM, STX16, STX16-NPEPL1, STX17, STX18, STX18-AS1, STX3, STX4, STX7, STX8, STXBP3, STXBP5-AS1, STYK1, STYXL1, SUCO, SUGT1, SUGT1-DT, SUGT1P3, SULF1, SULF2, SULT1C2,
SULT6B1, SUMO2P13, SUN1, SUPT3H, SUPT4H1, SUPT5H, SUPT6H, SUPV3L1, SVOP, SWI5, SYBU, SYCE1L, SYCE2, SYCP2L, SYDE2, SYMPK, SYNCRIP, SYNE2, SYNGR3, SYNJ1, SYNJ2, SYNPO2, SYNRG, SYPL1, SYT12,
SYT2, SYT3, SYT4, SYT6, SYVN1, SZRD1, SZT2, TAB3, TACC2, TACO1, TADA2A, TADA3, TAF1, TAF15, TAF4, TAF5L, TAF7, TAF9, TAFA2, TAGAP-AS1, TANGO2, TAOK1, TAOK2, TAOK3, TAP1,
TAPT1, TARBP1, TARDBP, TARS1, TARS2, TARS3, TAS2R8, TASOR2, TAX1BP1, TBC1D1, TBC1D10B, TBC1D15, TBC1D16, TBC1D19, TBC1D31, TBC1D4, TBC1D9, TBCB, TBCD, TBL1XR1, TBL3, TBX18, TBX18-AS1, TBXA2R, TBXAS1,
TCAIM, TCEA2, TCF12, TCF20, TCF25, TCF3, TCF4, TCN2, TCP1, TCP11L2, TCTN1, TCTN3, TDG, TDP1, TDRD12, TDRD7, TDRKH-AS1, TEAD2, TECPR2, TECTB, TEFM, TEKT3, TENT4A, TENT5A, TENT5B,
TENT5D, TERF1, TERF2, TES, TESMIN, TEX11, TEX13D, TEX26-AS2, TEX9, TFAP2C, TFAP2E-AS1, TFDP1, TGFB3, TGFBI, TGFBR1, TGFBR2, TGFBR3, TGIF1, TGILR, THADA, THAP1, THAP10, THAP6, THAP7, THAP7-AS1,
THAP9-AS1, THBS1, THBS3-AS1, THG1L, THOC2, THOC5, THRB, THSD4-AS1, THTPA, THUMPD1, THY1, THYN1, TIA1, TIAM1, TIAM2, TICAM2, TIFAB, TIGD1, TIGD4, TIGD7, TIMM10, TIMM23, TIMM23B, TIMM44, TIMM50,
TIMM9, TINAGL1, TINF2, TIPE2, TJP1, TJP2, TK1, TKFC, TKT, TLCD3A, TLCD4, TLE2, TLE3, TLE5, TLK2, TLL2, TLNRD1, TLX1, TLX3, TM2D2, TM4SF19, TM7SF3, TMBIM1, TMBIM6, TMC5-AS1,
TMC6, TMC7, TMCC1, TMCO6, TMED10, TMED3, TMED7, TMED7-TICAM2, TMEM101, TMEM109, TMEM109-DT, TMEM11, TMEM11-DT, TMEM116, TMEM117, TMEM123, TMEM131, TMEM131L, TMEM132A, TMEM132B, TMEM132E, TMEM138, TMEM145, TMEM167B-DT, TMEM170A,
TMEM176A, TMEM176B, TMEM183A, TMEM184A, TMEM185B, TMEM186, TMEM192, TMEM200A, TMEM219, TMEM222, TMEM231, TMEM233, TMEM242, TMEM252-DT, TMEM259, TMEM260, TMEM267, TMEM272, TMEM35B, TMEM38B, TMEM41A, TMEM41B, TMEM44, TMEM50B, TMEM52B,
TMEM65, TMEM68, TMEM72-AS1, TMEM74, TMEM79, TMEM87A, TMEM9, TMEM91, TMEM94, TMF1, TMLHE, TMPO, TMPPE, TMPRSS11A, TMPRSS11CP, TMPRSS11D, TMPRSS15, TMSB15B, TMTC4, TMX2, TMX2-CTNND1, TMX3, TNFRSF14, TNFRSF1A, TNFRSF1B,
TNIK, TNK2, TNNC2, TNNI3K, TNNT1, TNPO1, TNPO2, TNRC6A, TNRC6C, TOGARAM1, TOM1L2, TOMM22, TOMM40L, TOP3A, TOP3B, TOR1AIP1, TOR1B, TOR4A, TP53BP2, TP53I11, TP53INP2, TPBG, TPI1P2, TPM3, TPPP2,
TPRA1, TPT1, TPX2, TRA2A, TRAF3, TRAF3IP2, TRAIP, TRAJ44, TRAJ52, TRAM2, TRAM2-AS1, TRANK1, TRAPPC10, TRAPPC11, TRAPPC13, TRAPPC2, TRAPPC4, TRAPPC5, TRAV13-2, TRAV32, TRAV5, TRAV8-6, TRBV12-1, TREML2, TRIB1,
TRIM11, TRIM11-AS1, TRIM16L, TRIM23, TRIM26, TRIM27, TRIM28, TRIM29, TRIM3, TRIM31, TRIM35, TRIM36, TRIM39, TRIM39-RPP21, TRIM4, TRIM46, TRIM62, TRIML1, TRIO, TRIOBP, TRIP10, TRIP11, TRIP4, TRIP6, TRIT1,
TRMT1, TRMT11, TRMT2A, TRMU, TRNAU1AP, TRPC4AP, TRPT1, TRPV2, TRPV5, TSC1, TSC2, TSC22D1, TSC22D3, TSHZ2, TSIX, TSLP, TSNAX, TSNAX-DISC1, TSNAX-DT, TSPAN10, TSPAN14, TSPAN31, TSR1, TSR3, TSSC4,
TSTD3, TTC23-AS1, TTC23L, TTC23L-AS1, TTC27, TTC28-AS1, TTC3, TTC31, TTC33, TTC39A, TTC7A, TTC7B, TTF2, TTI1, TTI2, TTLL12, TTLL5, TTLL6, TTLL9, TTPAL, TTYH2, TUBA1A, TUBA3FP, TUBA4A, TUBA8,
TUBB8P1, TUBB8P6, TUBE1, TUBG1, TUBGCP3, TUBGCP6, TUFM, TUFT1, TUG1, TUT4, TUT7, TXN2, TXNDC15, TXNRD1, TXNRD2, TYK2, TYRO3, U2AF1L4, U2AF2, U4, U47924.2, U6, UACA, UBA2, UBA5,
UBA52, UBAC2, UBAC2-AS1, UBALD2, UBAP1, UBAP2L, UBE2D1, UBE2D2, UBE2D3, UBE2E2, UBE2G1, UBE2H, UBE2I, UBE2L3, UBE2L6, UBE2O, UBE2Q2P1, UBE2Z, UBE3C, UBE3D, UBL3, UBL5, UBL7, UBL7-DT, UBOX5,
UBP1, UBR4, UBR5, UCHL5, UCK1, UCK2, UCKL1, UFC1, UHRF2, UIMC1, ULBP1, ULBP3, ULK3, ULK4, UMPS, UNC119, UNC13D, UNC45A, UNC5CL, UPP1, UQCC6, UQCRH, URB2, URI1, UROD,
USE1, USO1, USP10, USP14, USP20, USP3, USP30, USP32, USP34, USP34-DT, USP37, USP4, USP43, USP46-DT, USP48, USP54, USP6NL, USP7, USP8, USPL1, UTP11, UTP18, UTRN, UTS2B, VANGL1,
VAPA, VARS2, VASP, VAT1L, VAV1, VAV3, VCAM1, VCAN, VCF1, VDAC3, VEGFA, VEZT, VGLL4, VINAC1P, VKORC1, VMAC, VMP1, VN1R13P, VN1R21P, VN1R87P, VOPP1, VPS11, VPS13A, VPS13D, VPS25,
VPS26BP1, VPS33B, VPS35L, VPS45, VPS52, VPS53, VPS54, VPS72, VPS9D1, VRK1, VSIG1, VSNL1, VTI1A, VTN, VTRNA1-1, VTRNA1-2, VWA7, VWF, WASHC4, WASHC5, WBP2, WDCP, WDFY1, WDFY2, WDHD1,
WDPCP, WDR1, WDR11, WDR11-DT, WDR25, WDR31, WDR36, WDR37, WDR4, WDR41, WDR43, WDR47, WDR48, WDR53, WDR62, WDR64, WDR7, WDR7-OT1, WDR70, WDR74, WDR86, WDR86-AS1, WDR87, WDR90, WEE2-AS1,
WFDC21P, WFS1, WNK1, WNK2, WNT2B, WNT5A, WNT5A-AS1, WRAP53, WRN, WSCD2, WSPAR, WTAP, WTIP, WWC2, XIST, XNDC1N, XPA, XPC, XPNPEP1, XPO1, XPO6, XPO7, XRCC1, XRCC2, XRCC6,
XRRA1, XYLT2, YBEY, YBX3, YIPF3, YIPF5, YIPF6, YJU2, YJU2B, YME1L1, YPEL3, YPEL3-DT, YTHDF2, YTHDF3, YWHAB, YWHAE, YWHAEP7, YWHAH, YWHAQ, YWHAZ, YY1AP1, Y_RNA, Z83839.2, Z95624.1, Z97198.1,
Z99572.1, Z99716.1, ZBED3-AS1, ZBED8L, ZBTB17, ZBTB18, ZBTB21, ZBTB34, ZBTB35, ZBTB39, ZBTB40, ZBTB45, ZBTB48, ZBTB6, ZBTB7A, ZBTB9, ZC2HC1A, ZC2HC1C, ZC3H10, ZC3H11A, ZC3H11D, ZC3H13, ZC3H18, ZC3H7A, ZC3HAV1,
ZC3HC1, ZCCHC24, ZCCHC4, ZCCHC7, ZDHHC1, ZDHHC11, ZDHHC12, ZDHHC16, ZDHHC17, ZDHHC6, ZDHHC9, ZEB1, ZEB1-AS1, ZEB2, ZEB2-AS1, ZFAND3, ZFAS1, ZFAT, ZFC3H1, ZFHX2, ZFP30, ZFP36L1, ZFP37, ZFP64, ZFP69B,
ZFP90, ZFPM2, ZFR, ZFX, ZFYVE1, ZFYVE21, ZFYVE26, ZFYVE9, ZGRF1, ZHX3, ZIC2, ZKSCAN2, ZKSCAN8, ZMPSTE24, ZMYM3, ZMYM4, ZMYM5, ZMYND12, ZNF10, ZNF100, ZNF112, ZNF134, ZNF138, ZNF140, ZNF143,
ZNF143-AS1, ZNF146, ZNF148, ZNF155, ZNF17, ZNF18, ZNF181, ZNF184, ZNF211, ZNF213, ZNF213-AS1, ZNF217, ZNF219, ZNF224, ZNF225, ZNF225-AS1, ZNF230, ZNF230-DT, ZNF232, ZNF232-AS1, ZNF233, ZNF24, ZNF26, ZNF260, ZNF263,
ZNF268, ZNF276, ZNF280C, ZNF280D, ZNF283, ZNF284, ZNF286A, ZNF295-AS1, ZNF3, ZNF322, ZNF324B, ZNF326, ZNF329, ZNF331, ZNF335, ZNF337, ZNF33B, ZNF343, ZNF345, ZNF354B, ZNF358, ZNF37A, ZNF37BP, ZNF384, ZNF385B,
ZNF420, ZNF423, ZNF426, ZNF433, ZNF433-AS1, ZNF45, ZNF451, ZNF461, ZNF470-DT, ZNF473CR, ZNF492, ZNF500, ZNF516, ZNF517, ZNF526, ZNF527, ZNF529, ZNF540, ZNF542P, ZNF543, ZNF546, ZNF554, ZNF565, ZNF566, ZNF566-AS1,
ZNF567, ZNF568, ZNF569, ZNF56P, ZNF570, ZNF573, ZNF575, ZNF581, ZNF585A, ZNF585B, ZNF596, ZNF605, ZNF606, ZNF606-AS1, ZNF608, ZNF611, ZNF613, ZNF616, ZNF620, ZNF627, ZNF649, ZNF652-AS1, ZNF664, ZNF671, ZNF672,
ZNF675, ZNF678, ZNF684, ZNF689, ZNF697, ZNF701, ZNF704, ZNF709, ZNF726, ZNF740, ZNF750, ZNF75A, ZNF76, ZNF771, ZNF772, ZNF777, ZNF789, ZNF790, ZNF792, ZNF793, ZNF793-AS1, ZNF808, ZNF81, ZNF814, ZNF821,
ZNF829, ZNF833P, ZNF837, ZNF849P, ZNF860, ZNF875, ZNF879, ZNF891, ZNF892, ZNHIT1, ZNHIT6, ZNRD2, ZNRF1, ZP3RP, ZPLD1, ZRANB2, ZRANB2-DT, ZSCAN16-AS1, ZSCAN20, ZSCAN32, ZSCAN9, ZSWIM9, ZWILCH, ZZEF1
